ESCO2 (establishment of sister chromatid cohesion N-acetyltransferase 2)
Homo sapiens, TFLink, small- and large-scale evidence

Targets (3054):
AAAS AACS AADAT AAR2 AARS2 ABCA3 ABCA4 ABCB6 ABCC12 ABHD12 ABHD14A-ACY1 ABHD14B ABL1 ABR ABT1 ABTB1 ACAA1 ACAD11 ACAD8 ACAP2 ACBD4 ACOT13 ACP2 ACP3 ACSF3
ACSL3 ACSS2 ACTB ACTMAP ACTN2 ACTN4 ACTR10 ADAM11 ADAM15 ADAM22 ADAMTS1 ADAMTS17 ADAMTS7 ADAMTSL4 ADAP2 ADAT1 ADAT2 ADGRB3 ADGRF3 ADGRL1 ADGRL2 ADGRV1 ADHFE1 ADIPOR1 ADNP
ADORA2A ADPGK ADPRS ADRA1B ADRA1D ADRA2B ADRM1 ADSL ADSS1 AEBP2 AFF1 AGAP2 AGAP3 AGK AGL AGO2 AGO3 AGPS AGXT AHCYL1 AHCYL2 AHNAK AHNAK2 AHRR AHSA2P
AIF1L AIMP2 AJUBA AK1 AKAP1 AKAP19 AKAP7 AKIP1 AKIRIN1 ALAS1 ALCAM ALDH1A2 ALDH1L1 ALDH3A2 ALDH4A1 ALDH7A1 ALDOA ALG1 ALG10B ALG2 ALG3 ALG5 ALKBH2 ALKBH3 ALOX12B
ALPL AMFR AMIGO2 AMMECR1 AMN1 AMOTL1 AMOTL2 AMPD3 AMPH ANAPC16 ANAPC5 ANKAR ANKDD1A ANKHD1 ANKHD1-EIF4EBP3 ANKMY1 ANKRD13D ANKRD18B ANKRD2 ANKRD20A3P ANKRD31 ANKRD36 ANKRD36B ANKRD46 ANKRD62
ANKS6 ANO6 ANO7 ANO8 ANP32B ANP32E ANTKMT ANTXR2 ANXA2 AOC2 AOPEP AP1G1 AP1G2 AP2M1 AP2S1 AP3M2 AP3S1 AP3S2 AP4B1 AP4E1 AP5S1 APAF1 APBA2 APBB1 APBB3
APC2 APCDD1L APMAP APP APPL1 AQP7 AQR ARAP1 ARAP3 ARB2A ARF1 ARF4 ARGLU1 ARHGAP11B ARHGAP22 ARHGAP24 ARHGAP26 ARHGAP40 ARHGDIA ARHGEF11 ARHGEF17 ARHGEF2 ARHGEF26 ARHGEF40 ARID1A
ARID2 ARID4B ARK2N ARL1 ARL14EPL ARL16 ARL2 ARL2-SNX15 ARL2BP ARL6IP5 ARL6IP6 ARL8A ARMC12 ARMC6 ARMC7 ARMH3 ARPC3 ARPC4 ARPC4-TTLL3 ARPC5L ARPP19 ARRDC2 ARRDC3 ARRDC4 ARSG
ARTN ASAH1 ASAP2 ASB1 ASB5 ASB6 ASF1B ASGR1 ASH1L ASMTL ASTL ASXL1 ATAD2 ATAT1 ATF1 ATF6 ATF7 ATF7-NPFF ATF7IP ATG10 ATG101 ATG12 ATG16L1 ATG2A ATG3
ATG4B ATG4C ATG4D ATG5 ATG9B ATL1 ATL2 ATMIN ATN1 ATOH8 ATOSA ATOSB ATP13A4 ATP1B3 ATP2B1 ATP2B4 ATP5IF1 ATP5MC2 ATP5ME ATP6V0A1 ATP6V0C ATP6V1G2 ATP6V1G2-DDX39B ATP8B4 ATXN10
ATXN2L ATXN3 AURKAIP1 AUTS2 AVL9 B2M B4GALNT1 B4GALT4 B4GALT6 B4GALT7 B9D1 BACH1 BAG1 BAK1 BARHL1 BASP1 BATF2 BATF3 BBLN BBS1 BBS12 BBS9 BBX BCAP29 BCAR1
BCAR3 BCAS3 BCAS4 BCAT2 BCL11B BCL2L1 BCL2L11 BCL3 BCL6B BCL7A BCL9L BCR BDKRB1 BDKRB2 BEND6 BEST1 BEST3 BFSP1 BHLHE40 BHLHE41 BICD2 BICRA BIN1 BIVM BLCAP
BMP1 BMPER BMPR1A BMS1 BNC2 BNIP1 BNIP3L BOK BOLA3 BORCS8 BPHL BPTF BRD2 BRF1 BRF2 BRMS1 BRPF3 BRSK1 BRWD1 BSCL2 BTBD1 BTBD3 BTBD7 BTK BUB1B
C10orf90 C12orf76 C14orf93 C15orf61 C17orf113 C17orf75 C18orf21 C18orf32 C19orf12 C19orf25 C1orf105 C1QTNF1 C1S C20orf203 C20orf96 C21orf58 C2CD5 C3orf36 C3orf49 C5AR1 C5orf47 C7orf25 C8orf58 C9 CA11
CA2 CAAP1 CAB39 CABIN1 CACNA1A CACNA1C CACNA1H CACNA2D1 CACNA2D4 CAD CALB2 CALM1 CALM2 CALM3 CALR CAMK1 CAMK2D CAMKMT CAMSAP1 CAMTA1 CANX CAPN2 CAPN7 CAPRIN1 CAPS2
CAPZA1 CARD19 CARINH CARMIL2 CARNMT1 CASKIN2 CASP2 CAST CASZ1 CAT CATSPERG CAV1 CAV2 CBFA2T3 CBL CBLN2 CBLN3 CBX3 CBX7 CC2D2A CCAR2 CCBE1 CCDC107 CCDC117 CCDC124
CCDC142 CCDC144A CCDC152 CCDC159 CCDC171 CCDC194 CCDC24 CCDC25 CCDC34 CCDC42 CCDC57 CCDC77 CCDC83 CCDC85A CCDC88A CCDC88B CCDC88C CCDC91 CCDC92 CCDC9B CCM2 CCN1 CCNB3 CCNC CCND1
CCNE2 CCNJL CCNK CCNL1 CCR5 CCT6B CD274 CD34 CD47 CD72 CD8A CDAN1 CDC14A CDC16 CDC25B CDC25C CDC37 CDC42EP4 CDC6 CDCA2 CDH12 CDH23 CDH24 CDIP1 CDK11A
CDK17 CDK5RAP1 CDK5RAP2 CDK5RAP3 CDK9 CDKL1 CDKL3 CDKL4 CDKN1B CDKN2A CDKN2AIP CDKN2C CDPF1 CDS2 CDV3 CEBPB CEBPD CEBPZ CELF5 CENPB CENPP CENPS CENPS-CORT CENPU CENPX
CEP350 CERK CERS2 CES2 CES5A CETN3 CFAP20 CFAP298 CFAP298-TCP10L CFAP46 CFAP52 CFAP65 CFAP68 CFAP74 CFL1 CFL2 CFLAR CGN CGNL1 CHAF1B CHD1L CHD2 CHD3 CHD9 CHIC2
CHIT1 CHML CHMP5 CHN1 CHRM3 CIAO2B CIAPIN1 CIB4 CIC CIDEB CIITA CILK1 CIMIP5 CIRBP CISD3 CITED4 CKAP5 CLASP1 CLASRP CLDN1 CLDN11 CLDN16 CLN5 CLN8 CLPB
CLPP CLTA CLTB CLU CLUL1 CMTM3 CMTM6 CMTM7 CMTR1 CMTR2 CNBP CNEP1R1 CNN3 CNNM2 CNOT4 CNOT8 CNP CNPY1 CNPY2 CNTNAP2 COA5 COA6 COA7 COG8 COIL
COL16A1 COL27A1 COL7A1 COL8A2 COL9A2 COMMD2 COMMD7 COMTD1 COPG1 COPRS COPS2 COPS5 COPS6 COPS7B COQ10B COQ4 COQ9 CORO1C CORO7 CORO7-PAM16 COX16 COX20 COX5A COXFA4L3 CPA4
CPAMD8 CPEB2 CPED1 CPNE7 CPNE8 CPSF1 CPSF2 CPSF4 CREB1 CREB3L1 CREBBP CREM CRIPAK CRKL CRLF1 CRTAM CRTAP CRTC3 CRYBG3 CRYGS CRYM CS CSHL1 CSK CSMD1
CSMD3 CSNK1A1 CSNK1G1 CSPP1 CSRNP2 CSRP1 CST9 CSTPP1 CT62 CTBP1 CTBP2 CTDSP1 CTDSP2 CTDSPL CTDSPL2 CTNNA1 CTNNB1 CTPS1 CTPS2 CTR9 CTSA CTSB CTSL CTTN CTU2
CUEDC1 CUL4A CUX1 CWC27 CXCL12 CYBRD1 CYP1B1 CYP24A1 CYREN CYRIB CZIB DAB1 DAB2 DAP3 DAPK2 DAXX DAZAP1 DBN1 DBNDD1 DCAF11 DCAF6 DCAF8 DCBLD2 DCLK2 DCLRE1B
DCTN6 DCTPP1 DDAH1 DDB2 DDX1 DDX17 DDX19A DDX19B DDX23 DDX3X DDX47 DDX55 DDX6 DDX60L DECR1 DEDD2 DEF8 DEGS1 DELE1 DENND10 DENND1C DENND2B DENND3 DENND4C DENR
DEPDC4 DGKA DGKQ DGKZ DGLUCY DGUOK DHFR DHRS11 DHRS13 DHRS7 DHX8 DIAPH1 DIDO1 DIP2A DIP2B DIRAS2 DISC1 DKK1 DLC1 DLG3 DLGAP4 DLL3 DLX1 DLX4 DMAC2L
DMAP1 DMGDH DMKN DMTN DMXL1 DNAAF3 DNAAF5 DNAAF9 DNAH10 DNAH2 DNAI4 DNAI7 DNAJA2 DNAJB12 DNAJB13 DNAJC11 DNAJC19 DNAJC2 DNAJC24 DNAJC25 DNAJC25-GNG10 DNASE2 DNER DNLZ DNM1
DNM2 DNMBP DNMT3A DNTTIP2 DOCK6 DOK1 DOLK DOP1A DPCD DPF3 DPH5 DPH7 DPY19L4 DPYSL2 DPYSL3 DR1 DRC12 DRC4 DRC8 DRD1 DRG2 DST DSTYK DTNA DTWD1
DTWD2 DTX3L DTX4 DUS1L DUSP1 DUSP13B DUSP18 DUT DVL1 DVL3 DYNC1LI1 DYNC2I2 DYNLL1 DYNLRB2 DYNLT2B DYRK4 DZANK1 E2F3 E2F6 EAPP EBAG9 ECE2 ECHDC2 ECSIT ECT2
EDAR EDC4 EDEM1 EDN1 EEF1AKMT4 EEF1AKMT4-ECE2 EEF1D EEF2 EEFSEC EEIG1 EEIG2 EFCAB13 EFCAB7 EFEMP1 EFHC1 EFL1 EFNA3 EFNA5 EFNB1 EFTUD2 EGFR EGLN3 EHBP1 EHBP1L1 EHD1
EHD2 EID1 EIF2A EIF2AK1 EIF2B2 EIF2D EIF3F EIF4A3 EIF4E2 EIF4EBP1 EIF4ENIF1 ELAC2 ELAVL1 ELF3 ELK4 ELL ELN ELOB ELOVL1 ELOVL2 ELP3 EMC1 EMC3 EMC4 EMG1
EMILIN3 EML1 EML2 ENGASE ENPP3 ENTPD2 ENTPD4 ENTPD6 ENTREP3 EOGT EPAS1 EPB41L4B EPHA4 EPHB1 EPHB3 EPHB4 EPM2AIP1 EPO EPOR EPS8 EPS8L1 ERAP1 ERBB3 ERBIN ERC1
ERCC1 ERCC4 ERCC6L2 ERFE ERI2 ERLIN2 ERP29 ERP44 ESCO2 ESPL1 ESR2 ESRP2 ETFRF1 ETNPPL ETV4 EXD3 EXOC3L1 EXOC7 EXOSC3 EXOSC4 EXT1 EXTL3 EZH1 F13A1 F2R
F5 FA2H FAAP20 FAAP24 FADS1 FADS2 FAM107A FAM117B FAM133B FAM174C FAM177B FAM182B FAM193A FAM193B FAM209A FAM20B FAM220A FAM221A FAM227B FAM228B FAM237A FAM240C FAM3C FAM43A FAM50B
FAM53C FAM81A FAN1 FANCA FANCC FANCI FARP1 FARP2 FASTK FBRS FBXL14 FBXL17 FBXL19 FBXL2 FBXL7 FBXO10 FBXO11 FBXO21 FBXO22 FBXO38 FBXO43 FBXW7 FCGRT FCHO1 FCHO2
FDXACB1 FEM1A FEM1B FGD6 FGF10 FGF18 FGF19 FGF8 FGFBP2 FGFR1 FGGY FHAD1 FHIP2A FHOD3 FIBCD1 FILIP1L FITM2 FKBP10 FKBP3 FKBP7 FLII FLNB FLVCR2 FMN2 FMNL3
FMO5 FNDC11 FNDC3B FNDC5 FNTB FOSL2 FOXF1 FOXJ2 FOXJ3 FOXL1 FOXM1 FOXP1 FOXP2 FPGT FRA10AC1 FRG1 FRMD5 FRS3 FSAF1 FSCN1 FSIP2 FSTL1 FTCD FTSJ3 FUT8
FXN FXYD5 FXYD6 FXYD7 FYN FZD5 G6PD GABBR2 GAD1 GADD45B GADD45GIP1 GADL1 GALK1 GALK2 GALNT10 GALNT12 GALNT16 GAN GAREM1 GARNL3 GAS7 GASK1B GATA3 GATAD1 GATAD2A
GBA1 GBX2 GCFC2 GCLM GCNT1 GDF5 GDF9 GDPD1 GDPD5 GEMIN7 GFAP GFI1B GFM1 GFM2 GFUS GGACT GGPS1 GGT7 GH1 GHRHR GIN1 GINM1 GINS1 GINS4 GK5
GLI1 GLI2 GLIPR1L1 GLIPR1L2 GLRA1 GLRX GLT8D2 GLTP GMEB2 GMPPB GNAI1 GNAI2 GNAL GNAS GNAT1 GNB4 GNPAT GOLGA1 GOLT1A GON7 GOSR2 GPAT4 GPATCH2L GPCPD1 GPHRA
GPN3 GPNMB GPR107 GPR137 GPR156 GPR162 GPR35 GPRC5B GPX8 GRAMD1A GRAMD2B GREB1L GREM1 GRIA2 GRIK4 GRIN2A GRINA GRK5 GRM8 GRPEL1 GRPR GRSF1 GSAP GSE1 GSK3B
GSTCD GSTP1 GSTZ1 GTF2A1 GTF2H2C GTF2IRD1 GTF3C3 GTF3C5 GTPBP3 GUK1 GULP1 GYS1 H1-10 H2AC7 H3-3A H3C1 H4C1 HAAO HADHA HAND2 HAPLN1 HARS1 HARS2 HAS2 HAT1
HAUS4 HAUS7 HCFC2 HCN1 HDAC10 HDAC11 HDAC5 HDAC7 HDAC8 HDGF HDGFL3 HDLBP HECTD1 HEG1 HEMK1 HERC1 HERC3 HERPUD1 HERPUD2 HES6 HEXB HEXD HEXIM1 HGFAC HGS
HGSNAT HIBCH HIC1 HIF1A HINT1 HINT3 HIRA HLA-DMA HLCS HLX HM13 HMCES HMGA1 HMGCS1 HMGXB3 HMOX1 HNRNPA2B1 HNRNPM HNRNPUL1 HOOK2 HOXA10 HOXA13 HOXA4 HOXA6 HOXA7
HOXB2 HOXB5 HOXC10 HOXC9 HOXD3 HOXD8 HPS3 HPX HRK HS1BP3 HS6ST1 HSD11B2 HSD17B12 HSD17B14 HSD17B6 HSD3B7 HSDL2 HSP90B1 HSPA1A HSPA1B HSPA2 HSPB8 HTR5A HUS1 HYAL2
HYAL3 HYCC2 HYI IAH1 IARS1 ICE2 IDE IDH1 IDH3A IDH3B IDS IDUA IER5 IFT122 IFT52 IFT56 IFT74 IFTAP IGDCC4 IGF1R IGF2BP2 IGF2BP3 IGFBP3 IGFL4 IGHMBP2
IGLV3-32 IGLV6-57 IK IKBKB IL17RD IL18R1 IL23A IL34 IL6R ILK ILKAP IMPDH2 INAFM1 INCA1 ING2 ING5 INHA INHBA INKA1 INO80B INO80B-WBP1 INO80C INPP1 INPP5E INPPL1
INSIG1 INSL6 INSYN2B INTS12 INTS14 INTS15 INTS3 INTS5 INTS7 INVS IPO4 IQCC IQCM IQGAP1 IREB2 IRF2BP1 IRF2BP2 IRF9 IRX2 IRX2-DT ISG20L2 ISLR2 IST1 ISY1 ITGA10
ITGA3 ITGA4 ITGA5 ITGA9 ITGAV ITGB3BP ITGB4 ITGB5 ITGB8 ITPR1 ITPR2 IZUMO4 JADE1 JADE2 JAG1 JARID2 JKAMP JMJD1C JMJD4 JMJD6 JMY JUN JUNB JUND KALRN
KARS1 KAT2B KAT5 KAT6A KATNBL1 KAZN KBTBD4 KCMF1 KCNB1 KCNH1 KCNIP2 KCNIP3 KCNJ2 KCNJ6 KCNQ2 KCNT1 KCP KCTD10 KCTD14 KCTD15 KCTD18 KCTD5 KCTD8 KCTD9 KDELR1
KDM2A KDM3B KDM5A KDM5B KDM8 KDSR KEAP1 KHNYN KIAA0513 KIAA0586 KIAA1143 KIAA1586 KIAA1671 KIF13A KIF15 KIF18B KIF1A KIF1B KIF1C KIF20B KIF21A KIF22 KIF26A KIFC3 KIRREL1
KIRREL3 KITLG KLC4 KLF3 KLF7 KLHDC8B KLHDC9 KLHL21 KLHL22 KLHL8 KLK11 KLLN KMT2A KMT2B KMT2C KMT2D KNTC1 KPNA1 KPNA7 KRAS KRT18 KRTAP5-5 KSR1 KSR2 KYAT1
L3HYPDH L3MBTL1 LAMA4 LANCL2 LAPTM4B LARP1 LAS1L LATS1 LBH LBX2 LDHA LEFTY1 LEMD2 LETMD1 LFNG LGALS1 LGI4 LGR6 LHX2 LHX9 LIFR LIMA1 LIMCH1 LIMD1 LINGO1
LIX1 LMBRD2 LMO1 LMO4 LOC100505841 LOC102723971 LPGAT1 LPIN3 LPP LRFN2 LRFN5 LRP10 LRP4 LRP6 LRRC1 LRRC15 LRRC28 LRRC37A3 LRRC45 LRRC49 LRRC4C LRRC59 LRRC71 LRRC8A LRRC8C
LRRC8D LRRD1 LRRIQ3 LSG1 LSM11 LSM5 LTB4R2 LTBP2 LTBP4 LTBR LURAP1 LUZP1 LUZP2 LY6K LYNX1 LYPD1 LYSMD3 LZIC M1AP MACROD1 MADD MAF1 MAFA MAFB MAFF
MAGEF1 MAGI2 MAGI3 MAIP1 MAK16 MAML2 MAML3 MAN2A1 MANBAL MANEAL MAP1B MAP2 MAP2K2 MAP2K5 MAP3K20 MAP3K4 MAP3K5 MAP4K5 MAPDA MAPK1IP1L MAPKAPK3 MARCHF10 MARCHF3 MARCHF4 MARCHF7
MARF1 MARK4 MAST1 MATN1 MAX MB MB21D2 MBD4 MBD6 MBTPS1 MBTPS2 MC3R MC5R MCAM MCAT MCC MCCC1 MCIDAS MCM2 MCM3AP MDFIC MDH2 MDP1 MED13L MED15
MED21 MED23 MED24 MED27 MEF2C MEGF10 MEIS2 MELTF MEMO1 MEOX2 MEPCE MET METAP1 METTL13 METTL15 METTL16 METTL21A METTL2A METTL5 METTL9 MFGE8 MFSD11 MFSD6 MGAT5 MGAT5B
MGRN1 MICAL3 MICB MICU2 MIDN MIF4GD MIMS1 MINAR1 MINDY1 MIOS MISFA MISO1 MITD1 MKLN1 MKNK2 MKRN2 MKRN3 MLEC MLH1 MLXIPL MMADHC MMP11 MMP16 MMP17 MMP7
MMRN1 MNAT1 MOB3A MOB3B MOB4 MON1A MORN5 MOV10 MPC2 MPG MPHOSPH6 MPLKIP MPND MPP2 MPRIP MRAS MREG MRO MROH1 MROH5 MRPL1 MRPL11 MRPL15 MRPL21 MRPL3
MRPL30 MRPL38 MRPL39 MRPL40 MRPL44 MRPL55 MRPL58 MRPL9 MRPS11 MRPS2 MRPS28 MRPS30 MRPS31 MRPS33 MRPS5 MRTO4 MSC MSH3 MST1 MTA1 MTCL2 MTERF1 MTERF4 MTF2 MTHFD1L
MTHFD2 MTIF2 MTMR4 MTMR9 MTOR MTRF1 MTSS1 MTUS1 MUC1 MUCL1 MUS81 MUTYH MXD1 MYBBP1A MYCL MYH9 MYL5 MYL6 MYLIP MYO1B MYO1E MYO9A MYOCD MYOF MYOM3
MYRIP MZT2A N4BP2 NAA80 NAB2 NABP1 NABP2 NACA NADK2 NAE1 NANS NAPA NAPG NASP NAV2 NBPF19 NBPF26 NCAM2 NCBP2 NCBP2AS2 NCBP2L NCBP3 NCEH1 NCOA2 NCOR2
NDE1 NDEL1 NDST3 NDUFA10 NDUFA13 NDUFA2 NDUFA6 NDUFA7 NDUFAF1 NDUFAF6 NDUFAF7 NDUFB1 NDUFB3 NDUFC2 NDUFC2-KCTD14 NDUFS2 NDUFS3 NDUFS7 NECAB2 NECTIN1 NECTIN3 NEDD4 NEIL2 NEIL3 NEK10
NEK5 NEK6 NELFB NEMP1 NEO1 NES NEU3 NEU4 NEURL2 NEURL3 NFE2L2 NFIB NFIL3 NFKBIA NFKBIL1 NFKBIZ NFYB NGDN NHSL3 NIBAN2 NIBAN3 NIN NINJ1 NIP7 NIPAL2
NIPAL3 NIPSNAP3A NIT2 NKAIN1 NKAP NKAPD1 NKD2 NKIRAS1 NLRC5 NME1 NME2 NMNAT1 NNMT NOB1 NOC3L NOG NOL10 NOL12 NOL4L NOL8 NOP16 NOSIP NOTCH2NLA NOTUM NOVA1
NOXA1 NPC1 NPC2 NPDC1 NPEPL1 NPM1 NPR1 NPR3 NPY1R NQO2 NR1H2 NR1H3 NR2C1 NR4A3 NR6A1 NRDC NRP2 NRTN NRXN2 NSA2 NSD3 NSFL1C NSG2 NSL1 NT5DC3
NTRK1 NTRK2 NUB1 NUDCD3 NUF2 NUMA1 NUMB NUP107 NUP153 NUP188 NUP37 NUP42 NUSAP1 NUTF2 NVL NXF1 OAZ1 OAZ3 OBSL1 OCEL1 OCRL ODAD1 ODF2 OGDH OGFOD3
OGT OIP5 OLA1 OLFM1 OLFM3 OLFML2A OLFML3 OMA1 OPA1 OPN3 ORC2 ORMDL2 OSBPL11 OSBPL7 OSER1 OSGEPL1 OSGIN1 OSMR OSTM1 OTOP2 OTUD7B OTX1 OXCT1 OXTR P3H2
P3H4 PAAT PABPC1 PACS2 PADI2 PAFAH2 PAIP1 PAK6 PALLD PALM PALM2AKAP2 PALS2 PAN2 PAPOLA PAQR4 PAQR8 PARP10 PARP14 PARP3 PARP9 PARPBP PARVG PASK PATL2 PAXX
PBX1 PBX3 PCBP4 PCCA PCDH1 PCDH15 PCDHB10 PCDHB13 PCDHB14 PCDHB15 PCDHB3 PCDHB7 PCDHB9 PCDHGA11 PCDHGB3 PCDHGB5 PCDHGB7 PCED1B PCID2 PCLAF PCNA PCNT PCNX1 PCOLCE2 PCSK5
PCTP PDCD2 PDCD6IP PDE2A PDE4A PDE4B PDE5A PDE6D PDE7A PDE7B PDGFD PDGFRA PDIA6 PDLIM2 PDP1 PDRG1 PDS5A PDXDC1 PDXK PDZD2 PDZD9 PDZRN3 PELI3 PELP1 PER1
PER2 PEX10 PEX11G PEX13 PEX2 PEX3 PEX5 PFKFB3 PFKL PFKM PFN2 PGAP4 PGBD1 PGD PGS1 PHB2 PHF19 PHF21A PHKA2 PHKG1 PHLDA1 PHLDB1 PHOSPHO1 PHPT1 PHTF1
PHTF2 PICALM PIDD1 PIERCE1 PIEZO1 PIGC PIGG PIGL PIGO PIGP PIGZ PIH1D2 PIK3C2B PIK3CA PIK3IP1 PIK3R1 PIK3R2 PIK3R5 PIM1 PIP4P2 PIP5KL1 PITPNC1 PITPNM1 PITPNM3 PITX1
PKIG PKMYT1 PKN2 PLA2G4D PLA2G6 PLAC9 PLAUR PLCB1 PLCB4 PLCD3 PLCG1 PLCG2 PLCL2 PLCXD2 PLEC PLEKHA6 PLEKHF2 PLEKHG2 PLEKHH1 PLEKHJ1 PLEKHM3 PLEKHO2 PLK2 PLK3 PLOD2
PLP1 PLPP6 PLSCR1 PLTP PLXDC1 PLXNB3 PLXND1 PMAIP1 PMFBP1 PMP22 PMS2 PNP POC1B POC1B-GALNT4 POFUT3 POGZ POLD4 POLDIP3 POLE POLG2 POLM POLQ POLR1F POLR2A POLR2G
POLR2J POLR2J3 POLR3B POLR3C POLR3E POMK POMT1 POMT2 POP4 PORCN POU2F2 POU2F3 POU6F2 PPARG PPCDC PPFIA3 PPIC PPIH PPIP5K2 PPM1A PPM1J PPM1L PPP1R12A PPP1R14B PPP1R15B
PPP1R37 PPP1R3B PPP1R3C PPP1R3E PPP1R7 PPP1R8 PPP2CA PPP2R2B PPP2R2C PPP2R5B PPP2R5E PPP3CC PPP4R2 PPP4R3A PPP5D1P PPP6R1 PPP6R2 PPT2 PRDM16 PRDM4 PRDM9 PREPL PREX1 PRICKLE4 PRIM2
PRKAB1 PRKAB2 PRKAR1A PRKCA PRKCH PRKCSH PRLR PRMT1 PROS1 PRP4K PRPF18 PRPF40A PRR16 PRR5L PRR7 PRRC1 PRRC2B PRRG2 PRRT1 PRSS23 PRSS27 PRSS51 PRSS56 PRTG PRUNE1
PRXL2C PSD3 PSG6 PSIP1 PSMA1 PSMA2 PSMB10 PSMB6 PSMC2 PSMC3IP PSMC5 PSMD12 PSMD14 PSMD3 PSMD9 PSMF1 PSMG3 PSMG4 PSORS1C1 PSTK PTBP1 PTBP3 PTCD1 PTCH1 PTEN
PTGER2 PTGFR PTGR1 PTHLH PTK2B PTK6 PTK7 PTMA PTP4A3 PTPA PTPDC1 PTPN18 PTPN21 PTPN23 PTPN4 PTPRE PTPRG PTPRM PTPRN PTPRS PTPRU PTX3 PUF60 PURB PUS10
PXDN PXDNL PXK PXMP2 PXN PXYLP1 PYCR2 PYURF QNG1 QRICH1 R3HCC1 RAB11FIP5 RAB13 RAB1A RAB26 RAB27A RAB2B RAB30 RAB37 RAB3IL1 RAB3IP RAB40C RABAC1 RAC3 RACK1
RAD51D RAD52 RAD54B RAD54L RAG1 RAI1 RALBP1 RAMP1 RAN RANBP2 RAP1B RAPGEF1 RAPGEF3 RAPH1 RARS1 RASD1 RASGEF1B RASGRP2 RASGRP3 RASSF5 RBBP5 RBBP6 RBL1 RBM15 RBM28
RBM43 RBM44 RBM45 RBM4B RBMS3 RBPMS RBSN RCAN1 RCE1 RCOR1 RCOR3 RDH5 REEP1 REEP4 REEP5 REL RELL1 RERE RERG RERGL RESF1 RETREG1 REXO4 REXO5 RFK
RFT1 RFX1 RFX5 RGMB RGPD8 RGS4 RGS5 RGS6 RGS7 RHBDF1 RHNO1 RHOBTB3 RHOC RHOF RHOG RICTOR RILP RIMKLB RMDN1 RMP64 RNASEH1 RND3 RNF11 RNF115 RNF123
RNF130 RNF138 RNF145 RNF150 RNF152 RNF157 RNF166 RNF19B RNF20 RNF215 RNF216 RNF41 RNFT2 RNMT RNPEPL1 ROBO1 ROCK1 ROR1 RPAP2 RPGR RPH3AL RPIA RPL10A RPL15 RPL17
RPL17-C18orf32 RPL27A RPL29 RPL36A RPL36A-HNRNPH2 RPL36AL RPL37 RPL37A RPL39L RPN2 RPP30 RPRM RPS14 RPS15 RPS27L RPS28 RPS3 RPS6 RPS7 RRAS2 RRM2 RRP15 RRP8 RRP9 RSAD1
RSPH3 RSPO2 RSRC1 RSRC2 RSRP1 RTL9 RTN4 RTN4R RTN4RL1 RTTN RUFY4 RUNDC3A RUNX1 RUNX1T1 RUSC1 RWDD1 RWDD3 RWDD4 RXFP3 RXYLT1 RYBP RYR2 S100A1 S100A13 S100A14
S100A16 S100A2 S100A3 SAAL1 SACK1A SACK1D SAMD4A SAMD5 SAR1B SARAF SAT1 SAT2 SAXO2 SBNO2 SCAI SCFD1 SCG2 SCGB2A1 SCLY SCN1A SCN2A SCN3A SCN4B SCN8A SCNM1
SCO2 SCRIB SCRN2 SCYL1 SDC1 SDCBP2 SDF2L1 SDK2 SEC13 SEC14L1 SEC16B SEC22B SEC31B SEC61B SECISBP2 SEH1L SEL1L3 SELENOI SELENOM SEMA3B SEMA3C SEMA3D SEMA3F SEMA4B SEMA4F
SENP1 SENP5 SENP8 SEPTIN11 SEPTIN2 SEPTIN9 SERINC5 SERP1 SERPINB8 SERPINE2 SERTAD2 SETD2 SETD3 SEZ6L SF1 SF3A2 SF3A3 SF3B6 SGCZ SGK1 SGO2 SGPL1 SGPP1 SH2D6 SH3BP4
SH3BP5 SH3GLB1 SH3GLB2 SH3PXD2B SH3RF1 SH3RF2 SHANK1 SHARPIN SHB SHBG SHC4 SHISA5 SHOX2 SHQ1 SIK2 SIK3 SIRAL2 SKAP2 SKIL SKP2 SLBP SLC10A3 SLC12A2 SLC12A4 SLC12A9
SLC16A5 SLC16A7 SLC17A8 SLC22A17 SLC24A1 SLC25A21 SLC25A22 SLC25A29 SLC25A45 SLC26A6 SLC29A3 SLC2A1 SLC2A4 SLC2A4RG SLC2A8 SLC30A5 SLC33A1 SLC33A2 SLC35A3 SLC35A4 SLC35D2 SLC35E2B SLC36A1 SLC37A2 SLC38A10
SLC39A11 SLC39A13 SLC39A3 SLC41A2 SLC44A1 SLC45A4 SLC47A2 SLC48A1 SLC4A1AP SLC4A5 SLC4A8 SLC60A1 SLC60A2 SLC6A15 SLC7A5 SLC7A7 SLC8A1 SLC9A1 SLC9A4 SLC9A5 SLC9A7 SLCO3A1 SLCO4A1 SLFNL1 SLIT3
SLX9 SMAD1 SMAD5 SMARCD1 SMARCD2 SMARCD3 SMC2 SMC4 SMCO4 SMG5 SMG6 SMG7 SMG8 SMIM29 SMO SMPD3 SMYD3 SNAI2 SNAP47 SNAPC4 SNF8 SNRNP70 SNRPB SNRPD2 SNRPE
SNX10 SNX12 SNX16 SNX18 SNX33 SNX6 SOAT1 SOCS2 SOCS3 SOD2 SORBS3 SORCS2 SOS1 SOX13 SOX6 SP140L SP2 SP3 SPAG1 SPAG9 SPART SPATA20 SPATC1L SPATS2 SPCS3
SPEF2 SPIN1 SPINDOC SPINT2 SPIRE1 SPIRE2 SPMIP4 SPOCD1 SPOCK1 SPOPL SPRED1 SPRED2 SPRING SPRY4 SPRYD4 SPTAN1 SPTB SPX SRCAP SREK1IP1 SRFBP1 SRGAP1 SRP19 SRP9 SRRM1
SRRM3 SRSF3 SRSF9 SSBP1 SSBP2 SSH1 SSUH2 ST6GALNAC2 ST6GALNAC6 ST7 ST7L ST8SIA1 STAP2 STARD10 STARD7 STAT1 STAT3 STAT6 STAU2 STEAP1B STEAP2 STIMATE STIMATE-MUSTN1 STK10 STK11
STK17A STK17B STK32B STK35 STMN1 STMP1 STOML2 STPG1 STRN STRN4 STT3B STUM STX16 STX16-NPEPL1 STX18 STX3 STX8 STYXL1 SUCLG2 SUDS3 SUFU SUGCT SUGT1 SULF2 SUMO1
SUPT7L SVIL SYBU SYCP2 SYMPK SYN3 SYNJ2 SYNM SYNPR SYS1 SYS1-DBNDD2 SYT17 SYT7 TAB2 TACC1 TACO1 TADA3 TAF12 TAF4 TAF5L TAFA2 TAFA5 TALDO1 TAP2 TARDBP
TARS1 TARS2 TATDN2 TATDN3 TBC1D1 TBC1D13 TBC1D19 TBC1D22A TBC1D24 TBC1D2B TBC1D4 TBC1D7 TBC1D9B TBL1X TBL1XR1 TBX10 TBX3 TBX6 TCEAL4 TCEANC TCF12 TCF25 TCF4 TCF7 TCF7L1
TCF7L2 TCHP TCTN3 TDP2 TDRD10 TDRD7 TEAD1 TEAD4 TECPR2 TEDC1 TEFM TENM4 TENT4A TERF2IP TEX48 TEX53 TEX55 TFAP2A TFAP2C TFDP2 TFE3 TFEB TFPI TGFB1I1 TGFBI
TGFBR1 TGFBR3 TGIF2 TGIF2-RAB5IF TGS1 THAP1 THAP10 THBS1 THEM4 THEM6 THSD4 THTPA THUMPD1 TIGD1 TIGD2 TIGD5 TIGD6 TIMM22 TIMM29 TIMM9 TIMMDC1 TIPARP TIPE2 TJAP1 TLCD1
TLCD5 TLDC2 TLE1 TLE5 TLE6 TLK2 TLL2 TLR10 TM7SF3 TM9SF1 TM9SF3 TMA16 TMBIM4 TMBIM6 TMC4 TMCC2 TMCC3 TMCO1 TMCO6 TMED3 TMEM101 TMEM106C TMEM108 TMEM116 TMEM120B
TMEM121 TMEM131 TMEM132B TMEM14A TMEM161A TMEM167B TMEM184B TMEM192 TMEM219 TMEM230 TMEM231 TMEM234 TMEM237 TMEM242 TMEM263 TMEM266 TMEM267 TMEM33 TMEM41A TMEM60 TMEM68 TMEM79 TMEM82 TMEM91 TMOD2
TMPO TMTC1 TMTC2 TMX4 TNFRSF10C TNFRSF11B TNFRSF14 TNFRSF8 TNK2 TNNI3K TNNT1 TNNT2 TNRC6C TNS1 TNS2 TOE1 TONSL TOP2B TOP3B TOP6BL TOR2A TOX TOX4 TP53BP2 TP53I11
TPD52 TPD52L2 TPGS1 TPH2 TPI1 TPK1 TPM1 TPM4 TPRA1 TRA2A TRABD2B TRAF6 TRAFD1 TRAM1 TRAPPC11 TRAPPC12 TRAPPC3 TRAPPC6B TRAV13-2 TRAV5 TRBV13 TRDMT1 TRERF1 TREX1 TREX2
TRGV1 TRGV4 TRGV9 TRHDE TRIB2 TRIB3 TRIM14 TRIM15 TRIM2 TRIM25 TRIM35 TRIM52 TRIM56 TRIM7 TRIP10 TRIP4 TRNP1 TRPC4 TRPM7 TRUB2 TSC1 TSC22D2 TSC22D3 TSEN15 TSEN2
TSEN54 TSHZ3 TSKU TSLIG3C TSNARE1 TSPAN31 TSPAN4 TSR2 TSSC4 TSSK6 TTC19 TTC21B TTC24 TTC3 TTC31 TTC39A TTC39C TTC4 TTC5 TTI2 TTL TTLL1 TTLL4 TUBA1B TUBA4A
TUBB2A TUBB8 TUBGCP3 TULP3 TUT1 TVP23B TWF1 TWSG1 TXNDC11 TXNRD1 TYRO3 TYW5 U2AF2 U2SURP UBA5 UBASH3B UBB UBE2B UBE2E1 UBE2E2 UBE2F UBE2F-SCLY UBE2L6 UBE2Q1 UBE2V2
UBE3B UBE3D UBE4B UBP1 UBTF UCP2 UEVLD UGCG UGGT1 UGP2 UHRF1 UIMC1 ULK2 ULK4 UNC119B UNC45A UNC50 UNC5B UNC79 UNC80 UPF1 UPK3BL1 UQCC1 UQCC2 UQCRQ
URB2 URGCP URGCP-MRPS24 URM1 USF1 USF2 USH1G USHBP1 USP15 USP2 USP30 USP40 USP42 USP44 USP47 USP7 USP8 USP9X UST UTP3 UTRN UVSSA VANGL1 VARS1 VARS2
VASH1 VASN VASP VDR VEZT VGLL3 VGLL4 VIT VKORC1 VPS13A VPS13B VPS13D VPS25 VPS28 VPS35L VPS36 VPS39 VPS41 VPS51 VPS72 VPS9D1 VSIG1 VSIG10 VSIG8 VTA1
VTI1A VTI1B VWA7 VWA8 VWC2L VXN WARS1 WASHC3 WBP1 WDR11 WDR17 WDR19 WDR24 WDR25 WDR31 WDR36 WDR38 WDR5B WDR6 WDR70 WDR74 WDR83 WDR83OS WDR89 WFDC2
WHRN WIPF1 WIZ WLS WNT2B WNT5A WNT7A WTAP WTIP WWC2 XCR1 XKR9 XPNPEP1 XPOT XPR1 XXYLT1 YARS2 YBEY YBX3 YEATS4 YES1 YIPF2 YKT6 YTHDF1 YWHAE
YWHAG YWHAQ YY1 ZBED8 ZBTB12 ZBTB20 ZBTB35 ZBTB37 ZBTB4 ZBTB45 ZBTB7A ZC2HC1C ZC3H12A ZC3H12C ZC3H4 ZC3HC1 ZCCHC8 ZCWPW1 ZDHHC12 ZDHHC6 ZEB2 ZER1 ZFAND2A ZFAND6 ZFHX2
ZFHX4 ZFP28 ZFP36 ZFP36L2 ZFP64 ZFP82 ZFP90 ZFTRAF1 ZFYVE9 ZIC1 ZIC4 ZKSCAN3 ZMPSTE24 ZMYM4 ZNF114 ZNF165 ZNF185 ZNF19 ZNF195 ZNF20 ZNF205 ZNF213 ZNF217 ZNF221 ZNF234
ZNF236 ZNF250 ZNF266 ZNF276 ZNF280D ZNF3 ZNF326 ZNF329 ZNF341 ZNF346 ZNF35 ZNF354A ZNF385A ZNF391 ZNF395 ZNF397 ZNF398 ZNF410 ZNF425 ZNF436 ZNF461 ZNF462 ZNF487 ZNF491 ZNF493
ZNF501 ZNF526 ZNF536 ZNF561 ZNF564 ZNF568 ZNF569 ZNF570 ZNF579 ZNF580 ZNF581 ZNF593 ZNF596 ZNF610 ZNF611 ZNF616 ZNF621 ZNF627 ZNF638 ZNF646 ZNF664 ZNF668 ZNF672 ZNF687 ZNF695
ZNF696 ZNF7 ZNF703 ZNF706 ZNF707 ZNF709 ZNF710 ZNF721 ZNF746 ZNF76 ZNF763 ZNF770 ZNF775 ZNF782 ZNF783 ZNF790 ZNF821 ZNF827 ZNF84 ZNF843 ZNF846 ZNF888 ZNHIT6 ZNRF1 ZSCAN12
ZSCAN9 ZSWIM5 ZSWIM7 ZYG11A
